Moyamoya Disease
Homo sapiens, Harmonizome dataset HuGE Navigator Gene-Phenotype Associations

A cerebral arterial disease characterized by constriction of certain arteries at the base of the brain. Blood flow is blocked by the constriction and also by blood clots. (Human Disease Ontology, DOID_13099)

Set type: phenotype
Association: gene-phenotype associations by automated GWAS curation
Measurement: genetic association by text-mining

Genes (29):
CRABP1, CDKN2B, TGFB1, HLA-A, PDGFRB, ANXA1, FGF2, CDKN2A, KDR, NOS3, HLA-DQB1, MMP2, VEGFA, MMP13, SMAD3, HLA-B, MTHFD1L, HLA-DRB1, MMP3, RNF213, MIA3, MMP9, TIMP2, LIMK1, PDGFB,
CXCL12, MIR196A2, PSRC1, ELN
